# MP:0008234 absent spleen marginal zone

Organism: Mus musculus
Source: Enrichr library MGI Mammalian Phenotype 2017
Set type: genes associated with a phenotype

Genes (9):
B3gnt5 Foxp3 Ltb Map3k14 Nfkb2 Nkx2-3 Sfn Sharpin Tnf
